4-alpha-hydroxytetrahydrobiopterin dehydratase activity
Aspergillus nidulans FGSC A4, Gene Ontology annotations

Catalysis of the reaction: (6R)-6-(L-erythro-1,2-dihydroxypropyl)-5,6,7,8-tetrahydro-4a-hydroxypterin = (6R)-6-(L-erythro-1,2-dihydroxypropyl)-7,8-dihydro-6H-pterin + H2O.

Identifier: GO:0008124
Synonyms: 4a-hydroxytetrahydrobiopterin dehydratase activity; pterin-4-alpha-carbinolamine dehydratase activity; pterin-4a-carbinolamine dehydratase activity
Parent terms: is a hydro-lyase activity
Aspect: molecular function
Evidence codes: IEA electronic annotation

Genes annotated directly (1):
- ANIA_06276 (4a-hydroxytetrahydrobiopterin dehydratase): enables, IEA
